defense response to virus
Danio rerio, Gene Ontology annotations

Reactions triggered in response to the presence of a virus that act to protect the cell or organism.

Identifier: GO:0051607
Synonyms: antiviral response; defence response to virus; defense response to viruses
Parent terms: is a defense response; is a response to virus
Child terms with annotated genes: suppression of viral release by host (1); antiviral innate immune response (14)
Aspect: biological process
Evidence codes: IBA biological aspect of ancestor; IDA direct assay; IEA electronic annotation; IGI genetic interaction; IMP mutant phenotype; ISS sequence or structural similarity

Genes annotated directly (20):
- crp7 (C-reactive protein 7): acts upstream of or within, IDA PMID:28915434
- crp3 (C-reactive protein 3): acts upstream of or within, IDA PMID:28915434
- ifit10 (interferon-induced protein with tetratricopeptide repeats 10): acts upstream of or within, IDA PMID:24950240
- samhd1a (SAM domain and HD domain 1a): involved in, ISS; IBA
- crp2 (C-reactive protein 2): acts upstream of or within, IDA PMID:28915434
- crp5 (c-reactive protein, pentraxin-related 5): acts upstream of or within, IDA PMID:28915434
- cd180 (CD180 molecule): acts upstream of or within, IGI with ZFIN:ZDB-MRPHLNO-150611-4, ZFIN:ZDB-MRPHLNO-150709-1 PMID:25681741; IMP PMID:25681741
- mavs (mitochondrial antiviral signaling protein): acts upstream of or within, IDA PMID:19474100
- traf3ip2b (TRAF3 interacting protein 2b): acts upstream of or within, IDA PMID:23066157
- nod1 (nucleotide-binding oligomerization domain containing 1): acts upstream of or within, IMP PMID:32169843
- crp1 (C-reactive protein 1): acts upstream of or within, IDA PMID:28915434
- rnf185 (ring finger protein 185): involved in, ISS
- nedd8 (NEDD8 ubiquitin like modifier): acts upstream of or within, IMP PMID:31293590
- ftr36 (finTRIM family, member 36): acts upstream of or within, IDA PMID:30366094 | involved in, IEA
- rsad2 (radical S-adenosyl methionine domain containing 2): acts upstream of or within, IMP PMID:36309322; IMP PMID:38173722 | involved in, IEA; IBA
- ifnphi3 (interferon phi 3): acts upstream of or within, IDA PMID:19265122
- rela (RELA proto-oncogene, NF-kB subunit a): acts upstream of or within, IMP PMID:32321758
- ifnphi1 (interferon phi 1): acts upstream of or within, IDA PMID:16704302; IDA PMID:19265122; IDA PMID:19717522; IGI with ZFIN:ZDB-MRPHLNO-070906-3 PMID:19717522
- ch25h (cholesterol 25-hydroxylase): acts upstream of or within, IDA PMID:28789986
- agbl5 (AGBL carboxypeptidase 5): involved in, ISS

Genes annotated directly: involved in, IEA (72):
btr05, btr07, btr09, btr14, btr18, btr22, btr23, btr24, btr25, btr26, btr30, btr33, ftr01, ftr02, ftr03, ftr05, ftr06, ftr07, ftr11, ftr12, ftr13, ftr14, ftr15, ftr16, ftr20,
ftr22, ftr23, ftr24, ftr26, ftr27, ftr29, ftr30, ftr31, ftr33, ftr34, ftr35, ftr37, ftr38, ftr41, ftr42, ftr51, ftr55, ftr56, ftr57, ftr58, ftr59, ftr61, ftr64, ftr65, ftr66,
ftr72, ftr73, ftr76, ftr80, ftr81, ftr84, ftr85, ftr87, ftr88, ftr91, ftr93, ftr94, ftr95, rnf135, si:ch211-216p19.6, si:ch211-247l8.10, si:dkey-29p10.4, si:dkey-46i9.6, stat1b, trim25l, trim65, zgc:173581

Genes annotated directly: involved in, IBA (13):
- mxd (myxovirus (influenza virus) resistance D)
- si:ch73-236c18.9 (si:ch73-236c18.9)
- mxf (myxovirus (influenza virus) resistance F)
- mxg (myxovirus (influenza virus) resistance G)
- si:ch73-236c18.8 (si:ch73-236c18.8)
- prf1.5 (perforin 1.5)
- tlr8b (toll-like receptor 8b)
- prf1.7 (perforin 1.7)
- mxb (myxovirus (influenza) resistance B)
- mxe (myxovirus (influenza virus) resistance E)
- sting1 (stimulator of interferon response cGAMP interactor 1)
- mxa (myxovirus (influenza) resistance A)
- mxc (myxovirus (influenza virus) resistance C)

Further genes annotated to more specific terms (15):
dhx15 fbxo3 ifit11 ifit12 ifit15 ifnu ism1 otud6b prmt2 rbm47 serinc5 sirt7 trim8a zdhhc1 zdhhc11
